MRI1
Homo sapiens, Harmonizome dataset Pathway Commons Protein-Protein Interactions

methylthioribose-1-phosphate isomerase 1.  (NCBI Entrez Gene Database, 84245)

Link: http://www.ncbi.nlm.nih.gov/gene/84245
Set type: interacting protein
Association: protein-protein associations from low-throughput or high-throughput protein-protein interaction data
Measurement: association by data aggregation

Genes (7):
ATF7IP, KCTD3, LRRC40, PPP3CA, RPE, SUMO2, UBC
